14684422-TableS1
Homo sapiens, Harmonizome dataset GeneSigDB Published Gene Signatures

Study: PMID:14684422
Link: http://genesigdb.org/genesigdb/signaturedetail.jsp?signatureId=14684422-TableS1
Set type: PubMedID
Association: gene-PubMedID associations by PubMedID of publication reporting gene signature
Measurement: association by data aggregation

Genes (273):
ABCB1, HLA-DRB1, KLRB1, CUL1, MN1, SEC31B, KRT1, BIRC3, CXCL8, DUSP1, PRDM2, PMAIP1, S100A8, ACTA1, HBD, PTPRE, KBTBD11, PF4, RSBN1, ARID5A, CDC42, CXCL3, TAPBPL, CD69, PPP1R16B,
TRH, MPO, SRGN, NPTX2, BCL6, CEBPB, GABPB1, IFRD1, IFI44L, SPINK2, DUSP2, IL7R, QKI, HNRNPDL, PIM2, ITGA6, CD1D, IDS, LMO4, FAT1, H2AC19, ANXA5, TTK, FAM30A, CRADD,
PRDX2, ZBTB16, RGS1, SWAP70, STAT1, PDLIM1, FLT3, NID2, IRF7, NCF4, SIK1, MTMR6, AQP3, HPGD, S100A4, CLEC11A, H4C3, TRIB2, NFIL3, ADGRE5, SELENBP1, CD44, TSPYL2, TSC22D3, TUBB2A,
ITM2A, CD200, LAT, DDX3Y, SPRY2, FXYD2, IFI30, RB1CC1, MAL, JCHAIN, LAPTM4B, NKTR, FHL1, EMP3, FOS, NOTCH3, JARID2, RGS2, MYC, MLC1, TMSB15A, CHI3L2, WASF1, CDKN2C, ADH5,
CD2, STK17B, HOXA10, FRMD4B, TLE4, RUNX3, GUCY1A1, CLEC2B, UBE2E3, ATP9A, CASP8, SERPINE2, RAPGEF2, USP1, DYNLT1, SCG2, ETV5, CDC7, HMGXB4, CFHR1, S100A10, E2F5, TTTY15, PCDH9, PLK2,
GAB2, IL12A, TRBC2, DENND5A, FTO, SECISBP2L, LGALS1, FGFR1, IRF5, CCL3L1, LMO2, H2BC13, CD1B, HES1, HLA-DPB1, IGHG4, ALAS2, ARHGEF10, HSPA1B, G6PD, ANXA1, AHR, CHRNA7, DNTT, MELK,
TRIM22, CD52, CLIC4, CDKN1B, AJAP1, DRAP1, H2BC11, SRPK2, TFPI, PPBP, ALCAM, AHNAK, ATP11B, PALLD, ALOX5, RORA, SLC2A3, RALGAPA1, CR2, LDLR, ATF3, GAS2, SAP30, HHEX, CD1A,
ISG20, SOCS2, TRGC2, PTGER4, BHLHE40, SFPQ, SPON1, UGCG, HOXA5, TSHR, HLA-F, DEFA3, RCBTB2, SPOCK2, HBG2, SLC35D1, IRAG2, FYB1, CCL5, MSMO1, H2AC6, TIPARP, PLIN2, ID3, CXCL2,
G0S2, MEF2A, RAP2B, MBOAT2, ACSL1, CDK17, SLAMF1, IGFBP7, DUSP3, XK, ARMCX2, PLAGL1, ARL4C, TES, TMT1A, CTSH, HOPX, STAM, TAF6L, SELL, HBA1, ITK, PTTG1IP, LYN, GOLGA8A,
SKAP2, DDIT4, GCH1, CXADR, TOB1, ARID5B, CTBP2, ID2, YBX3, CCND2, CD8A, CD1E, MAF, RYBP, ARF6, IGHV1-2, RACK1, PBX3, ID1, RNF144A, LYZ, BUB1B, S100A9, MDFIC, NFKBIE,
ITPR3, ST18, CAT, ETS2, XIST, IGLL1, PSPH, ST3GAL1, ALDH1A2, MX1, IFI44, TAP1, EPHB6, IL6ST, TENM1, KLF10, IL4R, BMAL1, RASGRP1, MINPP1, DUSP6, H1-0, FOSB
